Organism: Homo sapiens
Source: DSigDB
Evidence: approved drug, ChEMBL activity

Targets (1):
- TAAR1 (trace amine associated receptor 1): IC50 1173.0 nM; EC50 3327.0 nM

Compound: guanabenz
